Organism: Rattus norvegicus
Source: Gene Ontology annotations
Aspect: biological process
Evidence codes: IEA electronic annotation; ISO sequence orthology; ISS sequence or structural similarity

Genes annotated directly (4):
- Efhd1 (EF-hand domain family, member D1): involved in, IEA; ISO
- Letm1 (leucine zipper and EF-hand containing transmembrane protein 1): involved in, ISS; ISO
- Micu1 (mitochondrial calcium uptake 1): involved in, ISS; ISO
- Slc25a23 (solute carrier family 25 member 23): involved in, ISO

GO term: regulation of cellular hyperosmotic salinity response
Any process that modulates the frequency, rate or extent of cellular hyperosmotic salinity response.
Identifier: GO:1900069
Synonyms: regulation of cellular response to hyperosmotic salt stress
Parent terms: is a regulation of cellular response to osmotic stress; is a regulation of response to salt stress
Regulates: regulates cellular hyperosmotic salinity response
